binge
Homo sapiens, Harmonizome dataset GeneRIF Biological Term Annotations

Set type: biological term
Association: gene-biological term associations from literature-supported statements describing functions of genes
Measurement: association by literature curation

Genes (20):
- COMT (catechol-O-methyltransferase)
- LEP (leptin)
- SLC6A4 (solute carrier family 6 member 4)
- CRHR1 (corticotropin releasing hormone receptor 1)
- OPRM1 (opioid receptor mu 1)
- CCK (cholecystokinin)
- FAAH (fatty acid amide hydrolase)
- GHRL (ghrelin and obestatin prepropeptide)
- ADIPOQ (adiponectin, C1Q and collagen domain containing)
- BDNF (brain derived neurotrophic factor)
- GCG (glucagon)
- SLC6A3 (solute carrier family 6 member 3)
- DRD2 (dopamine receptor D2)
- DRD4 (dopamine receptor D4)
- ALDH2 (aldehyde dehydrogenase 2 family member)
- NR3C1 (nuclear receptor subfamily 3 group C member 1)
- HTR2A (5-hydroxytryptamine receptor 2A)
- CHRNA4 (cholinergic receptor nicotinic alpha 4 subunit)
- PYY (peptide YY)
- DRD3 (dopamine receptor D3)
